Organism: Homo sapiens
Source: Harmonizome dataset GeneRIF Biological Term Annotations
Set type: biological term
Association: gene-biological term associations from literature-supported statements describing functions of genes
Measurement: association by literature curation

Genes (124):
EZR, FGG, CYP2E1, FABP1, EGFR, GC, B2M, ALB, HBA1, ANXA2, PLAUR, HAVCR1, MMP9, GP1BB, CFL1, PLAU, GREM1, CYP3A4, ENO1, MME, PIP, LCN2, DPP4, HNF4A, TGFB1,
CST3, FCGRT, EDN1, ITGB3, CD44, CSK, TNNI3, PON1, PGC, IGHA1, TXN, KIF3B, MMP3, SREBF1, APOE, A2M, IL18, GP9, PCBD1, ABCG2, CD36, CELF1, CLCN5, AMBP, BCHE,
VCAM1, UNC119, AGT, SERPINB2, PON2, MGP, HTN3, SERPINB4, H3-4, FLT1, PLAT, FABP5, CXCL8, CLU, LRP2, CCL2, CRP, PLIN3, THY1, APOA1, ITGA2B, GP5, APOH, IL6, CEBPB,
IGFBP1, ADAM17, ESR1, CETP, TTR, FGA, CNR2, APP, PLIN2, FGB, HNF1A, LEP, KIRREL1, SERPINE1, CUBN, ACE, AGER, FGF21, NPHS1, HIF1A, AKT2, NPPB, DAB2, CMA1, IGF1,
VKORC1, ADIPOQ, APOB, PTGER2, TNF, MMP2, FN1, NFKB1, ACHE, AR, ABCB1, AVP, TGFB2, APOA4, AKT1, MTOR, AFM, PLA2R1, HYAL1, NOS3, PAPPA, CCN2, GP1BA, IGFBP3

Set: albumin
